Organism: Homo sapiens
Source: Harmonizome dataset HPA Tissue Gene Expression Profiles
Set type: tissue
Association: gene-tissue associations by differential expression of gene across tissues
Measurement: gene expression by RNA-seq

High expression (876):
CPO NAALADL1 P2RY4 KCNJ13 FABP6 FLVCR1 PHLPP2 PLB1 XPNPEP1 SGK1 TIGD3 ENPP7 GNA11 SOAT2 ABCD1 ZZEF1 CIB2 TDP2 ACE DNAJB7 MUC17 SFXN3 RMDN3 NTS VPS35
C9orf40 SLC7A9 ENPEP SLC17A8 TCP10L3 SLC46A3 LPGAT1 SIGLEC15 DAB1 C11orf24 GFER HTR4 CLEC4F HSD17B3 PDZD7 ACTMAP APOA4 ENPP3 SLC5A11 LUZP1 DGKQ ITLN2 SLC5A4 MGAM DNPEP
IGSF23 SLC51A MEP1B NBPF4 FABP2 MALRD1 SECTM1 DEFA6 GGN SSUH2 ABCG2 XKR9 CCL25 TMIGD1 LASP1 REG3A DGAT1 HAPLN4 OAT TRIM3 NLRP6 MYRFL TMEM236 HSD17B11 ALPI
SLC5A9 PFKFB4 CCR9 ADCK5 TMEM253 CARD10 KIAA2013 SI MNMIP1 MYO1A SMPD3 RBP2 MYO15B C11orf86 GBA2 CRIP1 PPIP5K1 TM6SF2 PLCB3 SERPINB6 HTR1D MGAT4B ERICH4 BAIAP2L2 TUBAL3
DNASE1 VSIG10 AQP10 MAF EDN2 GUCA2B ACE2 SLC25A10 MTTP SDF4 PHETA1 NBPF6 ACSL5 ABHD6 CENPV TM4SF20 TMCC3 ASAH2B ENTPD7 CHN2 SLC15A1 SURF4 NPC1L1 SIPA1L3 SLC5A1
AQP11 SLC39A4 GOLIM4 QNG1 DHRS11 SLC67A1 BNIP5 MEP1A SLC36A1 DOLPP1 ATXN7L1 DKFZP547L112 PRELID2 AP1AR ASAH2 GALC CES2 XPNPEP2 GUCA2A CDHR2 ABCG5 SULT1A2 C1QTNF12 LCT PEX26
SLC6A4 FAM3C PLS1 ADGRG4 DPEP1 TMEM150B SEMA6D TMEM252 CA13 CASP16P RALGPS1 TMEM74B CREB3L3 KLC4 SLC34A3 OMP KRT12 LPCAT3 BCO1 PCSK5 FCGRT LRRC75A CLDN15 ANPEP SEC16B
SLC25A34 PRAP1 PRXL2B CHRNA7 SLC5A12 LRRC66 SLC6A20 DNMBP BTNL8 CCDC25 TRIM40 C17orf78 PRKG2 SULT1A3 IL5 ABCG8 HECTD3 CDHR5 TREH ZDHHC6 SLC1A7 ZNF511 PCYT1A SULT1A4 AMN
NOS2 CBR1 GSTM4 TRPV3 CD2AP CMIP SLC23A3 TRPV1 SLC35G1 PRR13 TMEM41A MON1A CUBN TMPRSS15 FGF19 SLC14A2 SLC46A1 SLX1A TMEM92 FAM151A REEP6 TRPM5 GUCY2C CEBPG TKFC
NR1I2 NCK2 SERPINA7 DEPDC7 TMEM220 OXER1 SLX1B SLC6A19 HADHA HEBP1 SH2D7 CYP4F12 SLC51B APOA1 GAL3ST1 NAGS BTNL3 PLEKHJ1 MYO7B PLAAT2 SLC28A2 SLC35D2 APOB MSH4 SULT1E1
MPST GPR35 GBP3 C2CD2L SLC30A4 SEC24A AGPAT3 H3C6 SLC23A1 PUS10 GCNT4 CRACD CYP3A4 PARP3 MAOA ADGRG7 NT5C PRODH TNIK CYP2D6 SLC25A24 PRELID3B DHDH HKDC1 ZBTB7B
GCHFR CASP1 TNIP2 SLC27A4 CHST5 REG4 BEND7 KDM8 AKAP19 TMEM256 ABHD14A-ACY1 ABCA4 TLDC2 ADAMDEC1 MLX SLC13A2 SLC2A5 ULK3 EDF1 BPNT1 SLC52A1 UGT2B17 CCDC142 LIPA PMP22
FHIP1B TBX10 TM4SF5 CATSPER2 SMIM24 CASP7 SLC28A1 APOC3 STARD4 GOSR2 CD101 AKAP9 FLVCR2 GSKIP GSDMB LBX2 SOWAHA PGRMC2 TTBK1 TMX3 CHRM4 PEPD UNC5CL RFK SLC1A1
GPHRB RTCA VIL1 CLCA1 ABCB1 MME DPP4 PAQR3 CPT1A PLA2G12B PIWIL2 OTC MOGAT2 RARS1 GNG12 TMEM25 IFNLR1 KCNK5 CYP4F2 ALDOB ZNF488 PHYKPL CISD3 LRAT HACL1
PTGR1 ZFYVE28 SLC60A2 ATG4B SPRED3 NUDT16 SOCS6 GRTP1 CIDEB IPMK ITPKA MTMR11 CAPN15 LEAP2 SMLR1 ADTRP GK SSX2IP KDM5D SLC39A5 PDSS1 AGMO ANXA13 SHBG SH2D6
PRSS36 B3GNT8 HPCAL1 MAP2K2 PDZK1 HTATIP2 NAPRT PYY RAVER2 XDH RIOK3 MIGA2 CNDP2 CHAT MARVELD3 NHERF1 FMO1 COMTD1 CCDC152 SULT1B1 MGAT4A TTC38 AGPAT2 ZFYVE27 ABCC2
B3GALT5 MS4A8 VDR PCK2 TMEM229A EFNA2 CARMIL1 CDH17 SEC13 UGT1A1 LCORL HNF1A ACY3 PSME2 NHERF4 RNF125 STPG3 WDR49 SLC4A7 SLC66A1 CDC42EP5 APOC2 ACSF3 CYP2J2 UMODL1
MS4A15 SLC7A7 LRP5 CC2D1A TONSL DOCK5 KCNH6 GABRA2 CDX1 CHP2 LPIN3 PFKL TRMT61B ACBD4 REG1B CIDEC MACC1 ENTPD8 DPH3 FCSK TEN1 OSBPL7 GPHRA PLIN3 DDC
ACADVL DMAC2 HCN3 CASP5 SCIN FBXL6 SLC37A1 DCAF11 EPS8L3 CDX2 SLC5A2 YBX2 CTAGE1 AGAP10P ZNF664 PLEKHA7 CPS1 HNF4G SLC2A2 SDCBP2 SLC52A3 CSNK1D PPP1CC PYROXD1 ISX
VILL DMBT1 MELTF SLC3A1 CSNK1G3 ATP1A1 CYP1A1 MGAT3 SLC25A5 TMUB1 MUC3A C8G MISP REG1A FRG1BP DOK4 AGAP9 HDHD3 MUC13 AKR7A3 TGOLN2 REEP3 CDK8 CORO2A PANK3
ABHD3 SDHD LCN15 DHRS4L2 BGLAP SLC25A20 HYKK SLC67A2 SMPDL3A FAM3A KALRN LINC01558 KHK GPA33 SERPINE3 GOLT1A GLYCTK C20orf202 ITLN1 HAAO SELENOP HHLA2 DNPH1 BCL2L15 LGALS3
HSD3B1 MUC2 CERK H2AB1 SHPK EPHX2 PPP1R16A SUSD2 OLFM4 AADAC TMEM87B UGT1A4 GALNT8 ACOT11 DHRS4 TM4SF4 TCP10L2 SLC25A1 EPN1 TRIM36 FOLH1 APPL2 ESRRA SLC22A5 AARS2
CYP2S1 TMEM106C ZNF600 ADH4 CYP2C9 CIMAP1A PHGR1 FARP2 RETSAT AGXT2 TLX2 PBLD REG3G CYP3A5 SFRP5 GRAMD1C LGALS4 ANKS4B STRC SEPSECS LMTK1 KRT20 TMED4 NOL4L ACOT12
DEGS2 SAR1B ARR3 CALML4 SEMA4G GCNT1 MAPKAPK5 TPSG1 TMEM187 SRI ABCB9 SULT2A1 COX6A1P2 IL32 ETV3L ST14 NR1I3 C1orf115 GIPC2 MYL5 CARNMT1 HEPACAM2 ACOT7 FAM234A GATA5
NAT2 MICALL2 TMEM105 AKR1B10 CCDC68 ACVR2A G6PC1 NIT1 CAPN13 MIA2 RASL10A CLRN3 PAOX GLOD4 ACKR4 EPHB2 ACADS VPS36 CYP2C19 CYP27A1 VNN1 TMC5 USH1C FUOM CLCN1
PI4K2B GALNT6 RRAS2 GPAT3 GDA PPP1R14D PPARGC1B LRRC19 MALL F7 ACY1 UBALD2 SERPINI2 RAB8A BTNL2 TMEM37 FMO4 PDXDC1 UGT2A3 NHSL1 GNB1 SLC17A4 TMEM177 TCN2 AP3S1
CASP6 KNL1 PDX1 PBDC1 SLC22A13 B3GNT5 CD160 OTOP2 TNFRSF14 TSPAN8 PRPH CYP4F11 ZDHHC9 SLC6A7 HOXC11 TMEM229B COX11 CHMP4B PAFAH2 TRPM6 CPNE6 OXNAD1 RAVER1 SLC35B1 ANO9
MT1H SOX6 GPR160 NUTM1 CCL24 GLRX FBLIM1 UBTD2 CLDN7 PKN2 DQX1 CALCB IDNK DERA MGST3 RAD21L1 CYBRD1 TICAM1 FAM169BP ALDH18A1 GLS MAPK3 ERAP1 SLC2A8 ADIRF
MB21D2 MVP CERS6 SPHK2 FADS6 PLD1 MOCOS PTGDR2 LACC1 CDCA3 GSG1 ZFAND2B GSDME SHLD2 PPARA SLC22A4 ZFPM1 AOC1 PTPRH SULT1A1 RXFP4 MAN2A1 TRAF4 TLCD2 ARHGEF16
ABCB10 APC2 NAT8 CEBPE DHRS7 CRYAA SPINK4 GDPD2 OSGIN1 ATRN PRR15 SCP2 NCR2 P2RX4 PLEKHG6 TCP11L1 ATG4D AQP12A TNFRSF11A PRELID1 CCNG1 TMT1B CIMAP2 SLC9A3 PDLIM1
BROX CHRFAM7A RNF186 RHOU TMEM238 DNAJB13 CPSF1 BRINP3 AVIL BEST4 BOLA2 EPB41L3 TMEM45B DPEP3 MNX1 CD163L1 IL22RA1 TRIM10 SCLY SLC25A15 TFF3 ANXA4 FSAF1 ZG16 CDK10
TSLIG3C A1CF TMEM86B DYRK2 SYP CCL8 TINAG SLC25A47 LRRC28 CASP10 HTR7 KBTBD11 GSTK1 POLD4 PLEKHS1 KCTD3 REP15 BST1 POFUT1 ZCCHC14 ABCA5 FAM27C FOXH1 ZNF91 CPA2
RFLNA ETV7 ZC3H3 ESCO2 CA7 PLAGL2 SLC6A8 CYP2C18 ENTPD6 ANO10 CHMP4C BCL2L14 PPP2R5D CHMP1A CASK FBP1 SLC30A10 SCAMP5 GCG ARL4A VPS13A CABP7 NEUROD1 IFNE MOGS
ASTE1 TJP3 SNX32 TP53I13 KRTAP5-1 SUCLG1 DEFA5 HEATR9 INSC CCR3 FMO5 RTCB MIA-RAB4B ASPA SLC12A7 OR2A4 IL2 APC ANO7 ATP7B AKR1A1 MYH14 NHEJ1 TRIM15 ENGASE
MST1 SOS2 TPH1 C4orf33 ARHGDIA GRIN2D CDC14A CRYL1 CD8B BRI3BP CBLC IGF2BP2-AS1 NEU4 SLC35A3 FAM27B IL17RE CRAT EXOC3L4 LMX1A DNAJC15 NR1H4 KIR2DL4 ACOX1 AQP7 RBKS
CGN

Low expression (280):
CLCNKA, VEPH1, PPP4R4, FAM120C, TXNRD3, FAM89A, CBX2, C16orf46, FCN2, CILP2, MTSS1, POLD2, FBXO40, DNAH12, LINC00999, ZNF433, MAD2L2, CD59, PRR4, CCDC144NL, SYNPO2L, UTP4, SRP68, CAMSAP1, SPTBN5,
C6orf163, IGSF21, TMEM31, TP53TG3C, OVCH1-AS1, DYDC2, ZNF561-AS1, DOK7, SYCP2L, POLR3G, KRT6A, FAM53C, NPAS1, BCL6, ANKRD1, ROPN1B, CST6, POLR1G, MPL, BTF3L4, GPR62, STIMATE, PSMD6, SLC35E3, PPP5D1P,
ORM1, XPNPEP3, COPRS, ITGBL1, NUP210L, CDH20, COMMD1, DNAAF4, TMEM81, TBC1D25, ZNF778, METAP1D, PCDHGA11, HP, ANKRD2, AK1, NOL6, RCL1, TP53TG3, TP53TG3B, ZMYND10, NTAQ1, ZBTB10, SLC13A4, ATXN10,
SLC22A11, ABHD8, URB1, LY6G6C, SPACDR, RDX, GRM8, SLC22A14, RHCE, DNAI3, DCTN3, NUDC, CHST4, RFX8, TSR1, CDK14, TNNC1, ALDH4A1, LY6D, ZNF584, ZNF460, RNF115, VMA21, RPF2, ERI3,
ALG9, MECR, MACF1, PLEKHD1, SLC41A1, RRP12, ALDH3B2, MRM3, COMMD7, DPCD, ZNF555, HSP90AB1, RAET1L, MTRNR2L4, PHKA1, ADAMTS9, MIOS, LGSN, KLHL41, OSTN, AQP5, VXN, PIAS2, DNAAF1, GMPR,
PRPS1, DTD1, ST6GALNAC6, CDK5RAP2, PROSER2, CCT6B, PDCD2L, NIT2, LONRF1, IRGQ, DLX6, TOMM20L, HSPA1A, PPBP, C7orf57, MYCBP2, IFFO2, KMT2C, KCNJ14, ALKBH5, TMEM40, NODAL, UBTD1, ST3GAL3, NMD3,
PRDX6, MYL2, EIF1, SLC26A9, LRRC37A3, SRM, CXorf58, FAM53A, TLE1, LDHB, BYSL, ZC3HC1, MSANTD3, ZDBF2, ZNF114, USP31, GLUL, CD300LG, UROD, ANXA7, NEIL2, IFT22, RAB11FIP5, FAM228B, POLR3H,
ZNF835, TSLIG3A, PSME4, TEKT2, ZFHX3, TSTD2, CFAP95, EARS2, SLC27A5, CYB5R1, CHST10, ZNF496, MAPRE3, RP1L1, DOLK, ACSL1, ZNF626, ATP6V1E2, CRYGN, GEMIN5, CTSL, NUPR1, MNAT1, DHODH, SUPT6H,
DNASE2, BCL7A, CYP2E1, IPO5, DUSP14, EIF2B4, IPO4, RWDD2B, RIPOR1, BCAS3, DEMA1, OTUD1, DENND5A, SETBP1, FAM227A, BICD2, ZBTB20, ZSCAN1, MDM2, UBE2E2, LRMDA, TCTN1, ZCWPW2, ATG14, ANKS1B,
CCDC28B, MTERF3, MYO1H, PTPRU, S100A2, PCDHGA1, NOTCH2, TRAPPC2L, ZSCAN21, NPFF, GEMIN8, ORM2, GPR84, MAMLD1, POLR1E, SMARCA2, PCM1, CCNB3, MAJIN, ARIH1, CFAP90, SAMD15, INTS13, TTC21A, CSNK2A2,
SLC15A4, RAB21, XIRP2, EVA1C, TRPV4, HUWE1, DTNB, HIVEP3, UPK2, CEP63, ACYP2, ADAM21, ZNF331, PCDHGA12, RAD51C, SLC25A26, CLDN10, BHLHE40, SLC39A6, CFAP20DC, AFG2A, WDR25, POLR1B, EIF2B3, ANKRD13C-DT,
PCDHA13, BMPR1B, PVALB, NSUN4, VN1R1

Set: small intestine
The part of the intestine that lies between the stomach and colon, consists of duodenum, jejunum, and ileum, secretes digestive enzymes, and is the chief site of the absorption of digested nutrients. The proximal portion of the intestine. (BRENDA Tissue and Enzyme Source Ontology, BTO_0000651)
